Organism: Danio rerio
Source: Gene Ontology annotations
Aspect: cellular component
Evidence codes: IBA biological aspect of ancestor

Genes annotated directly (2):
- gle1 (GLE1 RNA export mediator): part of, IBA
- nup98 (nucleoporin 98 and 96 precursor): part of, IBA

GO term: nuclear pore cytoplasmic filaments
Filamentous extensions on cytoplasmic face of the nuclear pore complex (NPC). In S. cerevisiae, Nup159p, Nup82p, and Nup42p contribute to the cytoplasmic filaments. In vertebrates, Nup358 is a major component.
Identifier: GO:0044614
Synonyms: cytoplasmic fibers of the NPC; cytoplasmic fibers of the nuclear pore complex
Parent terms: is a nuclear protein-containing complex; part of nuclear pore
